single-species biofilm formation in or on host organism
Candida albicans SC5314, Gene Ontology annotations

A process in which microorganisms of the same species attach to and grow in or on a host species, and produce extracellular polymers that facilitate attachment and matrix formation, resulting in a change in the microorganisms' growth rate and gene transcription. The host is defined as the larger of the organisms involved in a symbiotic interaction.

Identifier: GO:0044407
Parent terms: is a single-species biofilm formation; is a adhesion of symbiont to host
Child terms with annotated genes: cell adhesion involved in single-species biofilm formation in or on host organism (1)
Aspect: biological process
Evidence codes: IGI genetic interaction; IMP mutant phenotype

Genes annotated directly (11):
- ACE2 (DNA-binding transcription factor): acts upstream of or within, IGI with CGD:CAL0002429 PMID:22359502
- ADH1 (Adh1p): acts upstream of or within, IMP PMID:16790752
- BCR1 (transcription factor BCR1): acts upstream of or within, IMP PMID:21283544
- BGL2 (glucan 1,3-beta-glucosidase): acts upstream of or within, IMP PMID:22876186
- EAP1 (adhesin EAP1): acts upstream of or within, IMP PMID:17416898
- HYR1 (Hyr1p): acts upstream of or within, IMP PMID:21283544
- PHR1 (Phr1p): acts upstream of or within, IMP PMID:22876186
- SMI1 (Smi1p): acts upstream of or within, IMP PMID:21666076
- SNF5 (Snf5p): acts upstream of or within, IMP PMID:22359502
- SUN41 (putative glucosidase): acts upstream of or within, IMP PMID:21820070
- XOG1 (glucan 1,3-beta-glucosidase): acts upstream of or within, IMP PMID:22876186

Further genes annotated to more specific terms (1):
HWP1
